NONHSAG012433
Homo sapiens, miEAA, NPInter mature

microRNAs (3):
hsa-miR-425-5p hsa-miR-489-3p hsa-miR-670-5p
